neuronal ceroid lipofuscinosis 13
Caenorhabditis elegans, Alliance of Genome Resources disease annotations

A neuronal ceroid lipofuscinosis that is characterized by autosomal recessive inheritance with adult onset of progressive cognitive decline and motor dysfunction leading to dementia and often early death and has material basis in homozygous or compound heterozygous mutation in the CTSF gene on chromosome 11q13.

Identifier: DOID:0110727
Synonyms: CLN13; CTSF-RELATED CONDITION; neuronal ceroid lipofuscinosis 13 Kufs type
Parent terms: is a autosomal recessive disease; is a neuronal ceroid lipofuscinosis
Evidence codes: IEA electronic annotation

Associated genes (1):
- tag-196 (Cathepsin F): implicated via orthology, IEA based on CTSF (Hsa)
